Organism: Homo sapiens
Source: Enrichr library Rummagene kinases
Set type: gene sets mined from supplementary tables of open-access papers
Resource: https://rummagene.com/

Genes (886):
HSPA9, TUBB, ARF5, QDPR, ARL2, ATIC, XYLT2, EIF4A3, LAMA4, ACTR1A, ECE1, UBE2K, RAB35, EIF2A, RPS25, CLU, SLC39A10, PMVK, UQCRC2, AHNAK, SUPT16H, RPLP0P6, CCT7, KRT10, SRP54,
SLC2A1, TRIP13, MYH9, NUDT5, ARF3, TFRC, CHMP2B, LAMB1, RHOA, RPLP0, AGRN, ANXA2, GAPDH, BTN2A1, SDC4, VPS4A, PLXNB2, HNRNPA1L2, A2M, CPVL, RAB21, SRSF7, RACK1, ADGRL2, HDAC2,
NAP1L1, AHSG, DARS1, RPL18A, DLD, VWA1, LMAN1, SYNGR2, PGD, SRP68, RAP1BL, DLST, NAPA, IPO7, TOP2A, ENPEP, IGSF10, PARK7, UMPS, COPA, BTN2A3P, LIN7C, STRAP, PACSIN3, FARSA,
BAG6, NRP1, RPS23, SRPX, HSPA1B, GSN, LRATD2, HNRNPU, RPL7, FLG2, RTCB, SRC, GSTM3, UBE2M, RPL14, PSMA7, LNPEP, BGN, NAA10, MARCKSL1, HSD17B10, HNRNPCL4, CSNK2B, CDC73, MYO1B,
HYOU1, RMDN3, MCTS1, RAB1C, NDRG1, CDK11A, CHMP6, RPL35A, CDK5, EEF1B2, SEC22B, ACOT7, SERPINF1, HBA2, PSMB4, GPC1, BCAP31, EEF2, IMPDH2, GNA13, RPL4, MPZL1, ANXA7, CDK4, ABHD14B,
NRAS, EIF1AX, ANXA5, EIF3CL, CAP1, MACROH2A1, PGRMC2, GOT2, CHMP4B, ANP32CP, H2AJ, PSMD8, GSTP1, ATAD3A, STX2, DNAJC5, CTNNA1, DLAT, MDH2, MRTO4, DYNC1LI1, PRSS23, RCN1, PAICS, NME2P1,
RANGAP1, H1-0, GNAI1, CACNA2D2, HBA1, LAMB2, HSP90AB1, HMGCS1, EPRS1, NAXE, ABI3BP, PKM, ARL8B, NPTN, DNPH1, SNRNP200, NUDC, KIF23, BUB3, STOML2, LEO1, RAB2A, DLG3, H1-3, PTPRF,
PURA, EIF4E, MYH10, PRKAG1, RAB23, CLIC4, RPLP2, STXBP3, PEBP1, PRDX6, CAPZA1, PRKAR2A, RPS8, SNRPD3, SLC25A5, F2, VAMP3, CCT5, ABCF1, EFNB1, SSBP1, ERGIC1, CD59, POLR2E, HSD17B4,
CLTC, AP3B1, GPC4, POLR2G, RBBP4, TPM4, RPP30, RPS15A, CYC1, TUFM, BROX, TOP1, TCP1, PPA1, RPS3, SLC3A2, NAP1L4, STX7, PRDX3, DSC1, CACNA2D1, DDX21, PDIA4, M6PR, SNRPD1,
SLC29A1, CTNND1, HBD, COL18A1, CSNK2A3, CANX, PSMA6, CD2AP, PCDH7, MSN, STX4, POP1, XRCC6, HNRNPM, AHSA1, CKB, NME1, RAC1, ANXA2P2, SRSF9, PTK7, H3-5, MAP2K1, MYL6, ACTB,
FNDC1, ACTN4, GPC3, PYCR3, RAP2C, APRT, GNAO1, EPB41L3, MBLAC2, TGFBR3, HSPA4, LPL, RPS26, F10, TARDBP, CPNE8, RFC2, ACP2, ARPC4, NANS, MAPRE1, F11R, STX12, ITGB1, PGRMC1,
SULT1A4, RPL23, LYN, ETFB, KRT9, DSG2, LDHA, VPS26A, MYL12A, SNX3, TPM3, ATP5MGL, CCT4, DBN1, YARS1, H3-3A, VARS1, EIF3G, NUCLEOLIN, CACYBP, EEF1A1P5, KPNB1, GNA11, PSMC5, SLC1A5,
C1QBP, AHCY, RPL27A, TXNDC17, SNRPD2, CALR, MCAM, MRPL48, NDUFS3, PDCD6IP, KRT17, RPL30, GNB1, RARS1, ARL3, HSP90AA1, ALDH7A1, RAB5C, TXN, BPNT1, CTPS1, RPL5, PSMA3, PNP, RPL7A,
GOLGA7, CHMP4BP1, RUVBL2, EFTUD2, HNRNPCL2, RANBP1, CRYZ, OAT, AP1M1, HSPH1, RPL13, ENPP1, SDC2, HRAS, GNAI2, PSMB6, VAT1, NME1-NME2, SAR1B, STMN1, YWHAQ, VPS37B, CDK11B, ETFA, SET,
LAMTOR1, SF3B6, ARF6, ATP5MG, NID1, EEF1G, PLS3, SNRPN, CSRP2, RPL22, HSPA8, GSPT1, FBLN1, RDX, RPS5, CPNE3, RAB6A, EIF3M, AKAP12, CCBE1, DSTN, H2AZ2, RPL27, TUBB2B, CD276,
CFL1, DNAJA1, ISOC1, HSP90B2P, SRPX2, RPL3, CFL2, CD63, HSPA5, CAB39, EEF1E1, PRDX4, HEXB, RPL11, UBA1, MPST, PPAT, FKBP3, RPS20, BASP1, GSS, SPTAN1, RRM2, LGALS3BP, ITIH2,
SFXN1, RP2, HNRNPC, SNAP23, VCL, EIF3B, IMMT, ARHGDIA, ADAM10, MARCKS, PGAM4, NAMPT, GALK1, TUBA1B, VDAC1, ITIH1, ACLY, PTGFRN, IRS4, EIF2S1, PSMA4, MTHFD1, HS3ST3A1, SRI, IGF2BP1,
ATP1B1, CDK1, COX4I1, EIF2S3B, UBE2L3, BSG, TNC, CD109, KRT5, SULT1A2, PDCD6, SHMT2, PEF1, RPL31, RALB, ACTN1, NCAM1, RPN1, PSMC1, VDAC3, STIP1, RAB1B, NCSTN, RRAS2, RTRAF,
ANP32A, GLIPR2, MRPL12, OTUB1, ITGA2, CAPZB, PSMA5, DDOST, PPIA, ALDOA, ANXA6, CKAP4, AKR7A3, ATP5F1C, RPL21, GSTO1, HSP90AA4P, HPRT1, DCTPP1, DUSP3, GPI, RAB4A, NME2, PSMB5, EIF3E,
UCHL3, YWHAG, RPS13, FASN, GRPEL1, IQGAP1, SULF2, HNRNPK, GDI2, PSMB2, NPM1, LAMP1, HP1BP3, PPP2R2A, RPS24, DRG1, IGSF3, RALA, SERPINC1, F5, KRT6A, RHEB, CYSTM1, MDH1, ILF2,
GLA, ATP1B3, UBE2N, FEN1, MACROH2A2, RPL12, FN1, EIF3I, YWHAZ, PGK1, ALCAM, RPL9, ANXA1, GART, RAB6C, ACAN, ITGA4, TALDO1, FKBP4, NHERF1, SRSF1, PHB2, AKR1B1, SNAP29, RPS14,
IDH1, CALM1, SDCBP, CCT2, S100A9, RPL24, DDX3X, LAMA5, PTGES3, SPCS3, RAB13, PAFAH1B1, AKR7L, MAT2A, RAC3, PFN1, CD81, RPS2, PA2G4, SERPINI1, SLC38A1, H1-10, MOV10, CD47, STOM,
PLP2, PHGDH, VCAN, FLOT2, PPP2CA, EIF3F, PSME3, ARPC2, PDIA6, HSP90AB3P, TMX1, LAMC1, IGSF8, RPS16, KRT14, EIF5AL1, PABPC3, ALDOC, DAG1, GGH, TMED10, ARL1, SPOCK1, UBE2O, MYL12B,
ITGA5, PSMA1, STK26, RAB10, HAPLN3, CDC37, TCOF1, PYGL, ACAT2, CHMP1B, CD9, PRKACA, VPS25, SF3B2, HSPD1, ARPC1A, RAB14, HMGA2, CCT3, RAB7A, TSG101, CHMP1A, KIF5B, PSMC3, KRT6B,
WDR1, RPS18, EIF3H, SLC39A14, PPP2R1A, OLA1, EDIL3, SUB1, GNAS, HSPE1, NRXN3, TRAP1, PPM1G, ARPC3, LRRC59, RALY, LRRC57, CSNK2A2, SSRP1, ATP6AP2, PSMD7, LLGL1, H2BC5, NID2, EIF3D,
RPS6, RPL10A, RPS11, PGAM1, PCMT1, EIF4A1, RPL23A, PSMD11, SLC16A1, ERP29, ACTR2, ERLIN2, EPB41, EHD1, RPS7, PSMD13, EZR, ENO1, APP, ARPC5L, COL14A1, VCP, EIF2S3, CCT8, SETSIP,
ARRDC1, TOLLIP, TAGLN2, SERPINH1, DDX6, FDPS, CEP55, ATP5PO, HNRNPH1, UCK2, P4HB, SF3A1, DHX15, FLNA, EEF1D, ALB, RPS10, ATP5PB, PGLS, ILF3, COPS8, PAF1, FBL, CNP, HTATSF1,
MFGE8, PRKDC, SRRM2, RPS4X, DDX17, RFC4, PDIA3, MCM2, HNRNPA1, CBR1, CLIC1, NAA50, SRP72, GIPC1, KRT2, HSPG2, PRPS1, EIF3C, NECTIN2, HNRNPCL1, PPP1CA, VDAC2, TMED9, CNN3, CD55,
APMAP, COL4A2, ITGA1, CSPG4, SULT1A1, NHERF2, UBE2L5, ATP5F1A, YBX1, IGF1R, ARF4, COL12A1, YES1, PPIB, RAB22A, AIMP1, RAB18, ITGAV, STX3, SNRPA1, LTF, PABPC1, EIF1AY, KRT1, ATP1A1,
PTP4A1, CDC50A, SNX2, PSMD14, ETF1, SMPDL3B, PTX3, RAN, KRAS, KRT16, UQCRC1, PAFAH1B3, HEBP1, LMAN2, MOB1A, RPL28, JUP, TPI1, STAU1, TUBB4B, PITPNB, GNAQ, VIM, ATP6V1A, RPL17,
FSCN1, CCT6A, UBB, CPNE1, ABCE1, XYLT1, PACSIN2, NACA, SDK2, GPC6, RPL8, OLFML2B, AP3S1, RPSA, PRDX2, RAP1B, LAMA1, PURB, RPA2, NOP58, SNURF, ABI1, EPB41L2, NOTCH2, SDF4,
APLP2, RCC2, PRKCSH, ANXA4, HNRNPA1L3, GNB2, SCRIB, EIF5A, ANXA11, ESD, RPS3A, RAB11B, PVR, KRT6C, DSG1, KCTD12, DCN, TSPAN9, HNRNPR, GPC2, PRMT1, RAB6D, PRPF19, ACTR3, PCNA,
PARP1, HNRNPD, GANAB, RPL18, TSN, ACSL4, YWHAH, VTA1, IST1, DHX9, YWHAB, CXADR, CSNK2A1, BZW1, HBB, RACGAP1, RPS26P11, OS9, RHOG, EHD4, RBBP7, NONO, SOD1, ANP32E, KPNA2,
SRM, SHMT1, SULT1A3, PELP1, XRCC5, RPS17, SHISA2, LDHB, RPSA2, PSMC4, AKR7A2, REEP5, DDX39B, FLOT1, YWHAE, ADSS2, PSMB3, ANP32B, CPD, EMILIN2, ATAD3B, GNAI3, RPA1, HSP90B1, SCARB1,
RAB5A, BTN2A2, CDC42, ATAD3C, PHB1, UBE2NL, PDCD10, ITIH3, RRAS, PSMB1, YKT6, ATP5F1B, CTR9, PCBP2, NDNF, SLIT2, PODXL2, ACAT1, PRDX1, DSP, ENAH, EEF1A1, WDR18, DDX1, UCHL1,
EGFLAM, PSMC6, CYRIB, HMGB1, HMGA1, ITGA6, RUVBL1, PSMC2, C3, SSR4, NPEPPS

Gene set: PMC8409086-JEV2-10-e12138-s003.xlsx-HEK Full lists-HEK Chitosan EPHA3
Study: PMC8409086
